Organism: Homo sapiens
Source: Enrichr library lncHUB lncRNA Co-Expression
Set type: genes whose expression correlates most with the named gene across public RNA-seq samples
Resource: https://amp.pharm.mssm.edu/lnchub/

Genes (100):
PLCXD3 BSCL2 DRGX TSTD2 TCEAL7 SLC6A2 CELF4 TMEM179 PAK3 DUSP26 TPBGL DGKK CHRNB4 PCSK1N MAB21L1 HAND2 HCN1 CHGA DRD2 SCG2 CELF3 TMOD1 FAM163B MAP6 RET
SCG5 APLP1 AMPD2 SLC8A2 CACNA2D3 NAP1L5 PRCD NEUROD4 ST8SIA3 TTC8 SHF TCEAL6 LIN7B MRAP2 ZFR2 AKAIN1 ATP1A3 RIPPLY2 DISP2 SYP STMN2 JAKMIP1 SYT4 CHRNA3 NSMCE3
PTPRN CCDC181 UCHL1 NT5DC2 TERF2IP TH RUNDC3A KCNG4 TAGLN3 TMIE CPLX2 KCNQ2 ECE2 INSM1 DMRTC1B BEX1 RIMBP2 RAB3C DIABLO PHOX2A FAM162B SYT5 TMEM130 SEZ6L2 L1CAM
FAM163A DMRTC1 TLX2 UNC5A INSRR NTRK1 CHGB PHOX2B CAMK2B SCN3B FAIM2 MARCHF11 CYB561 HTATSF1 GCH1 INA PCBP3 EML5 VWA5B2 HNRNPUL2-BSCL2 CFAP20 EPHA8 BEGAIN DBH CDK5R2

Gene list: LINC01574
